Pathway: proline biosynthesis
Species: Saccharomyces cerevisiae
Database: YeastCyc, ConsensusPathDB

Genes (3):
- PRO1 (glutamate 5-kinase)
- PRO2 (glutamate-5-semialdehyde dehydrogenase)
- PRO3 (pyrroline-5-carboxylate reductase)
